GOBP_POST_TRANSLATIONAL_PROTEIN_MODIFICATION
Mus musculus, MSigDB 2026.2.Mm, GO biological process

post-translational protein modification

Exact source: GO:0043687

Members (1015):
Nedd8, Wdr77, Sprtn, Ubr5, Otud7a, Rnf157, Trim44, Cul5, Irf2bpl, Ube2c, Nop53, Usp32, Nfe2l2, Chp1, Tcf25, Trim2, Flcn, Znrf1, Cdc27, Eya1, Fbxo24, Mycbp2, Birc2, Usp13, Fancm,
Cdk5rap3, Unkl, Usp37, Hif1a, Uchl3, Uba1y, Trib3, Kctd9, Nlrp4e, Padi4, Ppp1r11, Sirt6, Ube2o, Klhl7, Abce1, Kbtbd8, Ube2f, Lonrf2, Dcun1d3, Hdac3, Nlrp4f, Sumo3, Traf2, Shprh, Mapk15,
Arel1, Senp7, Wsb2, Uba6, Ndp, Dtx4, Wbp1l, Ahrr, Axin1, Cops4, Usp11, Crebbp, Trim62, Tspo, Rnf113a1, Nscme3l, Klhl10, Huwe1, Socs6, Usp2, Rnf213, Bex2, Arih2, Gps2, Cop1,
Trim34b, Gnl3l, Rhobtb2, Rnf123, Rnf152, Med31, Nhlrc3, Marchf8, Kbtbd13, Atg3, Chfr, Klhl3, Ube2e3, Mastl, Atg7, Pink1, Ankrd9, Cdk8, Znrf4, Megf8, Med21, Asb6, Esco1, Rnf183, Ift80,
Ticam1, Usp17lb, Sumo2, Mdm2, Irgm1, Rnf7l, Trim60, Pex5, Ttl, Hdac6, Uchl4, Med18, Klhl18, Tnip1, Prkcd, Vcpip1, Hdac4, Ube3c, Dcaf15, Usp43, Parp2, Vhl, Casp1, Hspa1b, Dnajb2,
Baz1b, Cul2, Rnf25, Pttg1ip, Hmg20a, Gbp4, Ubxn2a, Usp27x, Ube2g2, Rnf144b, Ube2j1, Tdpoz8, Cbfb, Eloc, Smurf2, Neurl1b, Asb15, Rnf139, Trim7, Aimp2, Fbxo46, Kbtbd7, Ube2q1, Mapk9, Bard1,
Usp15, Cblc, Parp8, Zfp91, Ufc1, Bag5, Daxx, Rnf187, Cdc26, Trim23, Usp18, Rps6ka4, Pkn1, Med1, Usp26, Arrdc1, Isg15, Ube2l6, Klhl9, Akt1, Chek2, Trim3, Marchf4, Bex1, Anapc7,
Rnf216, Cep63, Nsmce3, Trim30d, Otud5, Septin4, Icmt, Ubqln1, Trim28, Stub1, Nosip, Klhl12, Usp4, Cdkn2a, Rnf135, Fem1c, Dcst1, Smurf1, Otub1, Dtl, Btbd1, Rps3, Wdr48, Zdhhc9, Med11,
Usp14, Anapc13, Ube4a, Cdc23, Skp1, Elob, Hectd2, Asb10, Arrb1, Gm11690, Anapc2, Sesn2, Ttc36, Trim27, Rack1, Nxn, Cdk1, Zc3h12a, Trim39, Rmnd5a, Sirt2, Zzef1, Rnf43, Bcl2, Syvn1,
Fbxo28, Ywhae, Mta1, Uba1, Ccna2, Znrf3, Usp42, Asb4, Rangap1, Cdc34, Ptpn22, Fbxl7, Wfs1, Rusc1, Senp1, Kbtbd6, Traf7, Nlrc3, Klhl21, Marchf11, Irf2bp1, Atxn3, Commd1, Cops8, Appbp2,
Trim11, Klhl42, Zswim2, Usp36, Nmi, Fbxo2, Uhrf1, Prkce, Jak2, Rab40c, Marchf5, Plaa, Rnf168, Tpst1, Znrf2, Cdc14b, Nod2, G2e3, Inava, Dcaf10, Trim41, Fam170a, Lnx1, Dda1, Brap,
Otud3, Rhbdd1, Marchf1, Ogt, Keap1, Trim5, Parp14, Ufl1, Setd2, Hsp90aa1, Semp2l1, Rnf20, Cul4a, Rnf13, Rnf2, Rnf7, Fem1al, Wdtc1, Gclc, Fbxw11, Rnf138, Wwtr1, Sumo1, Ube2e2, Birc7,
Otub2, Trim32, Fbxl5, Fbxw7, Usp48, Usp25, Gps1, Xiap, Cops9, Usp38, Cdc16, Trim21, Lcmt2, Dcun1d1, Rassf5, Klhl15, Fau, Trim56, Fbxl3, Hspa5, Rnf19b, Marchf3, Cblb, Rchy1, Trim36,
Egr2, Ltn1, Usp51, Tarbp2, Fbxw15, Bfar, Minar1, Igtp, Cep78, Pcnp, Klhl24, Tnfaip3, Trim45, Tor1a, Dcaf12, Golga2, Lrsam1, Castor1, Usp40, G3bp1, Tsg101, Spsb1, Foxo4, Pdzrn3, Trim13,
Ccnf, Usp49, Ube2r2, Mad2l2, Fem1a, Prkn, Cops2, Dcaf11, Ddrgk1, Usp19, Ube2h, Ranbp2, Usp35, Josd2, Cops6, Pef1, Egr1, Rnf8, Trim33, Fbxo30, Ubr3, Esco2, Cdk5, Sh3rf2, Usp22,
Ywhag, Tdpoz1, Ube2u, Cbl, Parp12, Gsk3a, Tm9sf5, Wdr24, Nhlrc1, Gcn1, Zdhhc5, Dcaf8l, Rnf130, Rpl11, Rela, Dtx3l, Klhdc2, Rnf40, Large1, Vps18, Anapc10, Dcaf17, Zmiz1, Fbxo3, Trip12,
Ube2w, Usp33, Uba3, Tmem129, Klhl41, Rnf180, Crtap, Arnt, Cul3, Rps27a, Mid2, Gabarap, Dusp22, N4bp1, Phf7, Ube2dnl2, Hsp90ab1, Mgrn1, Rbck1, Ube2t, Med6, Fscb, Ube3d, Pinx1, Rnf111,
Capn3, Prkaa1, Prmt3, Bcl10, Usp7, Semp2l2b, Washc1, Spsb3, Arrb2, Mib1, Cdc20, Trim38, Usp21, Sde2, Trim52, Tank, Trim10, Arih1, Ppara, Bex4, Marchf7, Parp6, Obi1, Peli2, Ubr2,
Fbxl21, Anapc5, Gtpbp4, Cbx4, Trim12c, Wwp2, Usp17la, Bmi1, Fbxo45, Socs7, Ercc8, Hdac8, Fbxo10, Parp11, Parp3, Tbc1d7, Trpc4ap, Zswim8, Dysf, Hamp, Rnf122, Abcb11, Semp2l2a, Armc5, Cul1,
Med7, Spry2, Ndfip2, Abca2, Otud6a, Mib2, Sharpin, Tab2, Ubd, Trim59, Foxf2, Rnf113a2, Ascc3, Med8, Peli3, Fbxw5, Socs2, Pex2, Herpud1, Dcaf8, Tiparp, Trim40, Gan, Tnks, Mapk8,
Usp8, Ttc3, Hspa1a, Ube3b, D7Ertd443e, Pias3, Pdcd6, Rbx1, Hspbp1, Ube2dnl1, Senp2, Sh3rf1, Trpm4, Fbxo5, Rnf167, Zfp598, Fbxl17, Uspl1, Med17, Vcp, Hectd1, Mkrn3, Nagk, Spopl, Bcl11a,
Dcaf13, Nlrp4c, Atg16l1, Sirt7, Fancl, Mtbp, Cd2ap, Cuedc2, Mylip, Socs1, Fbxo25, Fbxo43, Derl1, Tax1bp1, Prickle1, Dzip3, Med23, Josd1, Mul1, Asb1, Trim72, Spopfm3, Usp20, Rnf166, Amfr,
Rnf144a, Marchf2, Ube2i, Rnf4, Asb17, Stambp, Asb13, Traf3ip2, Kctd10, Herc6, Fbxo4, Birc3, Ubb, Bap1, Btrc, Rnf212, Fbxl12, Asb8, Wwp1, Ripk2, Rnf220, Rnf34, Map3k1, Usp54, Trim25,
Trim35, Pdf, Socs4, U2af2, Casp3, Ccnb1ip1, Fbxo9, Ipp, Jade2, Fbxl15, Fbxo31, Rpgr, Klhl17, Hint1, Rnf44, Pabpn1l, Src, Marchf9, Trim30c, Spsb2, Klhdc1, Enc1, Rnf41, Usp30, Sphk1,
Mocs3, Ring1, Lrrc41, Nqo1, Ube2q2, Nsmce2, Anapc4, Med27, Rps6ka5, Dnah12, Trim9, Asb12, Usp9x, Fbxo22, Aurkaip1, Pcmtd1, Fbxo32, Kctd11, Marchf6, Atg5, Fbxl22, Trim71, Dscc1, Rpl5, Ube2k,
Fbxl2, Dcaf5, Uchl1, Casp7, Ctu2, Ctnnb1, Ubox5, Zc4h2, Ubc, Rnf126, Klhl2, H2ax, Ark2c, Lrr1, Pnkp, Rnf125, Rnf14, Siah1b, Ube2m, Trim65, Dcun1d4, Sash1, Hamp2, Fbxo6, Klhl36,
Asb18, Rnf19a, Golga7, Usp46, Spop, Tdpoz2, Hectd3, Rnf39, Atg10, Tollip, Rps2, Rnf170, Ubr7, Uba52, Stx1a, Asb14, Cops7b, Ccnc, Hpf1, Ubxn1, Urm1, Rnf212b, Ndfip1, Kctd13, Med12,
Cdk2, Parp1, Rlim, Ankib1, Kbtbd2, Tdpoz5, Rnf114, Rnf133, Sirt1, Cd300ld3, Uba5, Enpp1, Nlrp4b, Wsb1, Uhrf2, Crbn, Trim17, Usp34, Prkcg, Birc6, Cops7a, Msl2, Aktip, Desi1, Wnk1,
Frey1, Ate1, Ube2z, Otulin, Usp10, Uba2, Irgm2, Ube2j2, Ube2n, Ube2l3, Pex10, Klhl28, Eipr1, Usp12, Cbll1, Trim69, Stambpl1, Pja2, Usp31, Asb7, Usp24, Yod1, Ngf, Rnf112, Arrdc3,
Cav1, Hace1, Yars1, Dtx1, Rnf10, Nfe2l1, Kdf1, Nub1, Tulp4, Gnl3, Trim24, Zranb1, Fbxo33, Ubr4, Magel2, Lrrk2, Abl1, Wdsub1, Rnf11, Brca1, Psmd10, Tdpoz3, Aurkb, Trim58, Rnf182,
Ddb2, Ube2v1, Rbbp6, Spata2, Ube2d1, Fanci, Kctd6, Lcmt1, Rc3h2, Spsb4, Rnf225, Ube2b, Paxip1, Kdm1a, Ube2d2b, Uchl5, Usp17le, Ufm1, Fgfr3, Tdpoz4, Anapc16, Usp9y, Med30, Dtx2, Ube2d3,
Senp8, Usp1, Uba7, Zmiz2, Otud7b, Trim34a, Kcmf1, Plk1, Lztr1, Nedd4l, Hecw1, Sumf1, Stk33, Neurl3, Klhl25, Pias2, Ube2v2, Tnfaip1, Triml1, Dcun1d2, Arrdc4, Klhl20, Ivns1abp, Ercc6, Adgrb1,
Ubr1, Laptm5, Sh3rf3, Trim63, Otud4, Ifih1, Mtor, Fzr1, Cops3, Ppil2, Spopfm2, Nlrp4a, Otud1, Ddx3x, Med10, Klhdc10, Neurl1a, Det1, Klhl13, Trim26, Ube2a, Shmt2, Rnf169, Kctd21, Ppia,
Park7, Amer1, Cul9, Mad2l1, Ufsp1, Asb3, Traip, Usp44, Cul7, Rnf186, Mindy3, Pias1, Vipas39, Ube2g1, Prkaa2, Fbh1, Siah1a, Trim8, Rassf1, Mkrn1, Vps11, Stt3a, Klhl22, Hlcs, Macroh2a1,
Gm20517, Ube2s, Usp39, Usp3, Ctu1, Mkrn2, Ddb1, Asb11, Fam107a, Abraxas2, Herc4, Rnf103, Nfx1, Fbxo38, Wipi2, Rnf26rt, Dcaf1, Cish, Ubac1, Sqstm1, Sae1, Rnf128, Senp3, Usp28, Rnf181,
Stt3b, Cand2, Map3k12, Bag2, Cnot4, Cyld, Siah2, Rnf227, Rnf149, Skp2, Rnf141, Rasd2, Rffl, Parp10, Mdc1, Cand1, Anapc1, Ikbkb, Rwdd3, Neurl2, Klhdc3, E4f1, Otulinl, Hmg20b, Fem1b,
Agtpbp1, Usp29, Birc5, Trim55, Dcaf7, Rnf208, Asb2, Fancf, Hecw2, Fbxw8, Trim68, Rnf6, Per2, Peli1, Ube4b, Fbxo7, Trim47, Anapc15, Prpf19, Parp16, Topors, Trim6, Trim31, Ube2d2a, Usp5,
Asb9, Epas1, Epm2a, Cul4b, Asb5, Caml, Phf23, Angpt1, Usp16, Bex3, Psmd14, Itch, Rag1, Usp47, Ubl7, Btbd35f1, Asb16, Usp17lc, Rnf26, Npm1, Mindy4, P3h1, Metap1d, Anapc11, Socs5,
Pias4, Nt5c2, Tgfbr1, Neurod2, Gsk3b, Trim37, Dcaf6, Herc2, Svbp, Klhl40, Dcun1d5, Rnf185, Vps28, Usp17ld, Hltf, Rnft1, Cdca3, Ambra1, Pex12, Os9, Senp6, Dnaja3, Zfp451, Cdc34b, Rc3h1,
Med24, Usp50, Dtx3, Rnf121, Rnf115, Dnaja1, Tnks2, Fbxo11, Cry1, Atm, Ube2ql1, Rnf31, Tspyl5, Nae1, Otud6b, Fyn, Rab40b, Klhl8, Senp5, Uvssa, Rfwd3, Rnf38, Traf6, Rnf5, Rnf217,
Srms, Nedd4, Rnf146, Brcc3dc, Socs3, Usp45, Trim14, Ube3a, Ube2e1, Naa50, Rad18, Cops5, Trim30a, Brcc3, Rnf223
